# negative regulation of glucose import (GO:0046325)

Organism: Rattus norvegicus
Source: miEAA, GO Annotations indirect mature

microRNAs (2):
rno-let-7a-5p, rno-miR-18a-5p
